GO term: negative regulation of mitotic nuclear division
Species: Xenopus laevis
Database: Gene Ontology annotations
Description: Any process that stops, prevents or reduces the rate or extent of mitosis. Mitosis is the division of the eukaryotic cell nucleus to produce two daughter nuclei that, usually, contain the identical chromosome complement to their mother.
Identifier: GO:0045839
Synonyms: down regulation of mitosis; down-regulation of mitosis; downregulation of mitosis; negative regulation of mitosis
Parent terms: is a regulation of mitotic nuclear division; is a negative regulation of cell cycle process; is a negative regulation of mitotic cell cycle; is a negative regulation of nuclear division
Regulates: negatively regulates mitotic nuclear division
Child terms with annotated genes: negative regulation of mitotic metaphase/anaphase transition (13)
Aspect: biological process
Evidence codes: ISS sequence or structural similarity

Genes annotated directly (1):
- chek1.S (checkpoint kinase 1 S homeolog): acts upstream of or within, ISS

Further genes annotated to more specific terms (13):
atm.L, bub1.L, bub1b.L, fbxo5.L, fbxo5.S, kntc1.L, mad1l1.L, spdl1.L, spdl1.S, tpr.S, znf207.S, zw10.L, zwilch.S
